Transcription factor: BMI1 (BMI1 proto-oncogene, polycomb ring finger)
Organism: Homo sapiens
Source: TFLink, small- and large-scale evidence (part 1 of 4)

Targets (12659):
A1BG, A2ML1, AAAS, AACS, AAGAB, AAK1, AAMDC, AAMP, AANAT, AAR2, AARD, AARS2, AARSD1, AASDH, AASDHPPT, AASS, AATF, ABAT, ABCA13, ABCA2, ABCA3, ABCA5, ABCA7, ABCA8, ABCB1,
ABCB10, ABCB4, ABCB6, ABCB8, ABCB9, ABCC1, ABCC10, ABCC11, ABCC12, ABCC2, ABCC3, ABCC5, ABCC6, ABCC8, ABCC9, ABCD1, ABCD2, ABCD3, ABCD4, ABCE1, ABCF1, ABCF2, ABCG1, ABCG2, ABCG4,
ABHD10, ABHD12, ABHD12B, ABHD15, ABHD16A, ABHD16B, ABHD17A, ABHD17B, ABHD17C, ABHD18, ABHD2, ABHD3, ABHD5, ABHD6, ABI2, ABI3, ABI3BP, ABITRAM, ABL2, ABLIM1, ABLIM2, ABLIM3, ABR, ABRA, ABRAXAS2,
ABT1, ABTB2, ABTB3, ACAA1, ACAA2, ACACA, ACACB, ACAD11, ACAD8, ACADL, ACADM, ACADSB, ACADVL, ACAN, ACAP1, ACAP2, ACAP3, ACAT1, ACAT2, ACBD3, ACBD4, ACBD5, ACBD6, ACBD7, ACCS,
ACD, ACE, ACER2, ACHE, ACIN1, ACKR2, ACLY, ACO2, ACOD1, ACOT12, ACOT13, ACOT4, ACOT7, ACOT8, ACOT9, ACOX1, ACOX3, ACOXL, ACP1, ACP2, ACP6, ACP7, ACSBG1, ACSBG2, ACSF2,
ACSF3, ACSL1, ACSL3, ACSL4, ACSL6, ACSM4, ACSS2, ACSS3, ACTA1, ACTA2, ACTB, ACTC1, ACTG1, ACTG2, ACTL6A, ACTMAP, ACTN1, ACTN2, ACTN4, ACTR10, ACTR1A, ACTR1B, ACTR2, ACTR3, ACTR3B,
ACTR3C, ACTR5, ACTR6, ACTR8, ACVR1, ACVR1B, ACVR1C, ACVR2A, ACY1, ACY3, ACYP1, ACYP2, ADA, ADA2, ADAD2, ADAM10, ADAM11, ADAM15, ADAM17, ADAM18, ADAM2, ADAM22, ADAM23, ADAM28, ADAM32,
ADAM33, ADAM8, ADAMTS1, ADAMTS10, ADAMTS12, ADAMTS13, ADAMTS16, ADAMTS17, ADAMTS18, ADAMTS19, ADAMTS2, ADAMTS20, ADAMTS3, ADAMTS5, ADAMTS6, ADAMTS7, ADAMTS8, ADAMTS9, ADAMTSL1, ADAMTSL2, ADAMTSL3, ADAMTSL4, ADAMTSL5, ADAP1, ADAP2,
ADAR, ADARB1, ADARB2, ADAT1, ADAT2, ADAT3, ADCK2, ADCK5, ADCY10, ADCY2, ADCY4, ADCY5, ADCY7, ADCY9, ADCYAP1, ADD1, ADD2, ADGB, ADGRA1, ADGRA3, ADGRB1, ADGRB2, ADGRB3, ADGRD1, ADGRD2,
ADGRE2, ADGRE3, ADGRE5, ADGRF1, ADGRF2P, ADGRF3, ADGRF5, ADGRG1, ADGRG2, ADGRG3, ADGRG6, ADGRL1, ADGRL2, ADGRV1, ADH5, ADH7, ADHFE1, ADI1, ADIPOQ, ADIPOR1, ADIPOR2, ADISSP, ADK, ADM, ADM2,
ADNP, ADNP2, ADO, ADORA1, ADORA2A, ADORA3, ADPGK, ADPRHL1, ADPRM, ADPRS, ADRA1A, ADRA1D, ADRA2A, ADRA2C, ADRB1, ADSL, ADSS1, ADTRP, AEBP1, AEN, AFAP1, AFAP1L1, AFAP1L2, AFDN, AFF1,
AFF3, AFF4, AFG1L, AFG3L2, AFMID, AFP, AFTPH, AGAP2, AGAP3, AGBL1, AGBL2, AGBL3, AGBL5, AGFG1, AGFG2, AGGF1, AGK, AGL, AGMAT, AGMO, AGO2, AGO3, AGO4, AGPAT1, AGPAT3,
AGPAT5, AGPS, AGR2, AGRN, AGRP, AGTPBP1, AGTR1, AGTRAP, AGXT2, AHCTF1, AHCY, AHCYL1, AHCYL2, AHDC1, AHI1, AHNAK2, AHRR, AHSA1, AHSA2P, AIDA, AIF1L, AIFM1, AIFM2, AIFM3, AIG1,
AIM2, AIMP2, AIP, AIRIM, AJUBA, AK1, AK2, AK4, AK5, AK6, AK7, AK8, AK9, AKAIN1, AKAP1, AKAP10, AKAP11, AKAP12, AKAP13, AKAP19, AKAP6, AKAP7, AKAP8, AKAP8L, AKAP9,
AKIP1, AKIRIN1, AKIRIN2, AKR1A1, AKR1B1, AKR1B15, AKR1C3, AKR1D1, AKR1E2, AKT1, AKT2, AKT3, AKTIP, ALAD, ALAS1, ALDH16A1, ALDH18A1, ALDH1A1, ALDH1A2, ALDH1A3, ALDH1L1, ALDH1L2, ALDH3A2, ALDH3B1, ALDH5A1,
ALDH6A1, ALDH7A1, ALDOA, ALDOC, ALG1, ALG10, ALG10B, ALG11, ALG12, ALG13, ALG2, ALG3, ALG5, ALG8, ALG9, ALK, ALKAL1, ALKBH1, ALKBH3, ALKBH4, ALKBH5, ALKBH6, ALKBH7, ALKBH8, ALMS1,
ALOX12B, ALOX15, ALOX15B, ALOX5, ALOX5AP, ALOXE3, ALPK2, ALS2, ALX4, AMACR, AMBRA1, AMD1, AMDHD1, AMDHD2, AMER3, AMFR, AMHR2, AMIGO2, AMMECR1, AMN1, AMOTL1, AMOTL2, AMPD1, AMPD2, AMPD3,
AMPH, AMT, AMY2B, AMZ1, AMZ2, ANAPC10, ANAPC11, ANAPC15, ANAPC16, ANAPC2, ANAPC4, ANAPC5, ANAPC7, ANG, ANGEL1, ANGEL2, ANGPTL2, ANGPTL4, ANGPTL6, ANGPTL8, ANK2, ANK3, ANKAR, ANKDD1A, ANKDD1B,
ANKEF1, ANKFN1, ANKFY1, ANKH, ANKHD1, ANKHD1-EIF4EBP3, ANKIB1, ANKLE2, ANKMY1, ANKMY2, ANKRA2, ANKRD10, ANKRD11, ANKRD12, ANKRD13A, ANKRD13B, ANKRD13C-DT, ANKRD13D, ANKRD16, ANKRD17, ANKRD18A, ANKRD18B, ANKRD2, ANKRD20A3P, ANKRD23,
ANKRD24, ANKRD26, ANKRD27, ANKRD28, ANKRD29, ANKRD30B, ANKRD31, ANKRD33, ANKRD33B, ANKRD34A, ANKRD34B, ANKRD36, ANKRD37, ANKRD39, ANKRD40, ANKRD40CL, ANKRD42, ANKRD44, ANKRD45, ANKRD46, ANKRD49, ANKRD52, ANKRD54, ANKRD55, ANKRD6,
ANKRD60, ANKRD62, ANKRD65, ANKRD7, ANKRD9, ANKS1A, ANKS1B, ANKS3, ANKS6, ANKZF1, ANLN, ANO10, ANO3, ANO4, ANO6, ANO7, ANO8, ANP32A, ANP32B, ANP32E, ANPEP, ANTKMT, ANTXR1, ANTXR2, ANTXRL,
ANXA1, ANXA11, ANXA2, ANXA2R, ANXA3, ANXA4, ANXA7, ANXA9, AOC1, AOPEP, AOX1, AP1B1, AP1G1, AP1G2, AP1M1, AP1M2, AP1S1, AP1S2, AP2A1, AP2A2, AP2B1, AP2M1, AP2S1, AP3B1, AP3B2,
AP3D1, AP3M1, AP3M2, AP3S1, AP3S2, AP4B1, AP4E1, AP4M1, AP4S1, AP5M1, AP5S1, AP5Z1, APAF1, APBA1, APBA2, APBB1, APBB1IP, APBB2, APC, APC2, APCDD1, APCS, APEH, APEX1, APEX2,
APH1A, APH1B, API5, APLF, APLN, APLP1, APOA2, APOBEC3C, APOBEC3D, APOBEC3H, APOBEC4, APOL1, APOL6, APOLD1, APOM, APOO, APOOL, APP, APPBP2, APPL1, APPL2, APRT, APTX, AQP10, AQP3,
AQP4, AQP5, AQR, ARAP2, ARB2A, ARC, AREG, AREL1, ARF1, ARF3, ARF4, ARF5, ARF6, ARFGAP1, ARFGAP2, ARFGAP3, ARFGEF1, ARFGEF2, ARFGEF3, ARFIP1, ARFIP2, ARFRP1, ARG2, ARHGAP1, ARHGAP10,
ARHGAP12, ARHGAP15, ARHGAP17, ARHGAP21, ARHGAP22, ARHGAP24, ARHGAP25, ARHGAP26, ARHGAP27, ARHGAP28, ARHGAP32, ARHGAP33, ARHGAP36, ARHGAP39, ARHGAP4, ARHGAP40, ARHGAP42, ARHGAP44, ARHGAP45, ARHGAP5, ARHGAP6, ARHGAP8, ARHGAP9, ARHGDIA, ARHGDIG,
ARHGEF1, ARHGEF10, ARHGEF10L, ARHGEF11, ARHGEF12, ARHGEF15, ARHGEF16, ARHGEF2, ARHGEF25, ARHGEF26, ARHGEF28, ARHGEF3, ARHGEF37, ARHGEF38, ARHGEF39, ARHGEF4, ARHGEF40, ARHGEF5, ARHGEF7, ARHGEF9, ARID1A, ARID1B, ARID2, ARID3A, ARID3B,
ARID3C, ARID4A, ARID4B, ARID5A, ARID5B, ARIH1, ARIH2, ARK2C, ARK2N, ARL1, ARL10, ARL13B, ARL14EP, ARL15, ARL16, ARL2, ARL2-SNX15, ARL2BP, ARL3, ARL4A, ARL4C, ARL4D, ARL5A, ARL6, ARL6IP1,
ARL6IP4, ARL6IP5, ARL6IP6, ARL8A, ARL8B, ARMC1, ARMC10, ARMC12, ARMC2, ARMC3, ARMC6, ARMC8, ARMC9, ARMCX4, ARMH1, ARMH3, ARMH4, ARNT, ARNT2, ARPC1A, ARPC1B, ARPC2, ARPC3, ARPC4-TTLL3, ARPC5,
ARPC5L, ARPIN, ARPIN-AP3S2, ARPP19, ARPP21, ARRB1, ARRB2, ARRDC1, ARRDC2, ARRDC3, ARRDC4, ARSA, ARSB, ARSG, ARSJ, ARSK, ARSL, ART4, ARTN, ARV1, ARVCF, ARX, ASAH1, ASAH2B, ASAP1,
ASAP2, ASB1, ASB13, ASB14, ASB17, ASB3, ASB4, ASB6, ASB7, ASB8, ASCC1, ASCC3, ASCL3, ASDURF, ASF1A, ASF1B, ASGR1, ASH1L, ASIC1, ASIC2, ASIC3, ASIP, ASL, ASMT, ASNS,
ASNSD1, ASPDH, ASPG, ASPH, ASPHD2, ASPM, ASPSCR1, ASS1, ASTE1, ASTN1, ASTN2, ASXL1, ASXL2, ASXL3, ASZ1, ATAD1, ATAD2, ATAD2B, ATAD3A, ATAD3B, ATAD5, ATAT1, ATCAY, ATE1, ATF1,
ATF3, ATF4, ATF5, ATF6B, ATF7, ATF7-NPFF, ATG10, ATG101, ATG12, ATG14, ATG16L1, ATG16L2, ATG2A, ATG2B, ATG3, ATG4B, ATG4C, ATG4D, ATG5, ATG7, ATG9A, ATG9B, ATL1, ATL2, ATL3,
ATM, ATMIN, ATN1, ATOH1, ATOH8, ATOSA, ATOSB, ATOX1, ATP10A, ATP11A, ATP11B, ATP11C, ATP13A1, ATP13A3, ATP13A4, ATP1A1, ATP1A3, ATP1A4, ATP1B1, ATP1B3, ATP23, ATP2A1, ATP2A2, ATP2B1, ATP2B2,
ATP2B3, ATP2B4, ATP2C1, ATP2C2, ATP4A, ATP5F1A, ATP5F1B, ATP5F1C, ATP5F1D, ATP5F1E, ATP5IF1, ATP5MC1, ATP5MC2, ATP5MC3, ATP5ME, ATP5MF, ATP5MG, ATP5MJ, ATP5MK, ATP5PB, ATP5PD, ATP5PF, ATP5PO, ATP6AP1, ATP6AP2,
ATP6V0A1, ATP6V0A2, ATP6V0B, ATP6V0C, ATP6V0D1, ATP6V0D2, ATP6V1A, ATP6V1B2, ATP6V1C2, ATP6V1D, ATP6V1E1, ATP6V1E2, ATP6V1F, ATP6V1G1, ATP6V1G2, ATP6V1G2-DDX39B, ATP6V1H, ATP7A, ATP7B, ATP8A1, ATP8B2, ATP8B3, ATP8B4, ATP9A, ATP9B,
ATPSCKMT, ATR, ATRAID, ATRIP, ATRN, ATRNL1, ATXN1, ATXN10, ATXN1L, ATXN2, ATXN2L, ATXN3, ATXN7, ATXN7L1, ATXN7L2, ATXN7L3, ATXN7L3B, AUNIP, AUP1, AURKA, AURKAIP1, AURKB, AUTS2, AVEN, AVIL,
AVL9, AVPR1A, AVPR2, AWAT1, AXDND1, AXIN2, AXL, AZGP1, AZI2, AZIN1, AZIN2, B2M, B3GALNT1, B3GALNT2, B3GALT4, B3GALT5, B3GALT6, B3GAT2, B3GNT3, B3GNT4, B3GNT5, B3GNT6, B4GALNT1, B4GALNT3, B4GALT2,
B4GALT3, B4GALT4, B4GALT5, B4GALT6, B4GALT7, B4GAT1, B9D1, B9D2, BAALC, BABAM2, BACE1, BACE2, BACH1, BACH2, BAD, BAG1, BAG2, BAG3, BAG4, BAG5, BAG6, BAHCC1, BAHD1, BAIAP2, BAIAP2L1,
BAIAP2L2, BAIAP3, BAMBI, BANF1, BANK1, BANP, BAP1, BAP18, BARHL1, BARHL2, BARX2, BASP1, BATF, BATF2, BATF3, BAZ1A, BAZ2A, BAZ2B, BBC3, BBIP1, BBLN, BBOF1, BBS1, BBS10, BBS12,
BBS2, BBS4, BBS5, BBS9, BBX, BCAM, BCAP29, BCAP31, BCAR1, BCAR3, BCAS1, BCAS3, BCAT1, BCAT2, BCCIP, BCKDHA, BCKDHB, BCKDK, BCL11A, BCL11B, BCL2, BCL2L1, BCL2L11, BCL2L12, BCL2L13,
BCL2L2, BCL3, BCL6, BCL6B, BCL7A, BCL7C, BCL9, BCL9L, BCO1, BCO2, BCOR, BCORL1, BCR, BCS1L, BDNF, BDP1, BECN1, BEGAIN, BEND3, BEND6, BEND7, BEST3, BET1, BET1L, BEX1,
BEX3, BEX5, BFSP1, BFSP2, BGLAP, BHLHA15, BHLHE40, BHLHE41, BHMT, BICC1, BICD1, BICDL1, BICDL2, BICRAL, BID, BIN1, BIN2, BIRC2, BIRC3, BIRC5, BIRC6, BKGD, BLCAP, BLM, BLMH,
BLNK, BLOC1S1, BLOC1S2, BLOC1S5, BLOC1S5-TXNDC5, BLOC1S6, BLTP1, BLTP2, BLTP3A, BLVRA, BLVRB, BLZF1, BMAL1, BMAL2, BMF, BMI1, BMP4, BMP6, BMP7, BMP8A, BMP8B, BMPER, BMPR1A, BMPR1B, BMPR2,
BMS1, BNC1, BNC2, BNIP1, BNIP2, BNIP3, BNIP3L, BNIPL, BOC, BOD1, BOD1L1, BOD1L2, BOLA1, BOLL, BOP1, BORA, BORCS5, BORCS7, BORCS7-ASMT, BORCS8, BPGM, BPHL, BPIFA2, BPIFA3, BPIFB1,
BPIFB3, BPIFB4, BPTF, BRAF, BRAT1, BRCA1, BRCA2, BRD1, BRD2, BRD3, BRD3OS, BRD4, BRD8, BRD9, BRDT, BRF1, BRF2, BRI3, BRICD5, BRINP1, BRINP3, BRIP1, BRIX1, BRK1, BRME1,
BRMS1, BRMS1L, BROX, BRPF1, BRPF3, BRSK1, BRSK2, BRWD1, BRWD3, BSCL2, BSDC1, BSG, BTAF1, BTBD1, BTBD10, BTBD16, BTBD17, BTBD19, BTBD2, BTBD3, BTBD6, BTBD7, BTBD9, BTD, BTF3,
BTF3L4, BTG1, BTG2, BTG3, BTN3A2, BTN3A3, BTNL3, BTNL8, BTNL9, BTRC, BUB1, BUB3, BUD13, BUD23, BUD31, BYSL, BZW1, BZW2, C10orf143, C10orf53, C10orf55, C10orf67, C10orf90, C11orf42, C11orf52,
C11orf68, C11orf71, C11orf91, C11orf97, C11orf98, C12orf42, C12orf43, C12orf56, C12orf57, C12orf60, C12orf76, C14orf119, C14orf180, C14orf39, C15orf40, C15orf61, C16orf46, C16orf54, C16orf86, C16orf95, C17orf100, C17orf107, C17orf58, C17orf67, C17orf75,
C18orf21, C18orf32, C18orf54, C19orf18, C19orf25, C19orf33, C19orf38, C19orf44, C19orf47, C19orf48P, C19orf53, C19orf81, C1D, C1GALT1C1, C1GALT1C1L, C1orf105, C1orf115, C1orf146, C1orf159, C1orf174, C1orf185, C1orf198, C1orf21, C1orf232, C1orf35,
C1orf53, C1orf54, C1orf56, C1orf74, C1orf87, C1orf94, C1QBP, C1QC, C1QL1, C1QL2, C1QL3, C1QL4, C1QTNF2, C1QTNF3, C1QTNF6, C1QTNF7, C1QTNF9B, C1RL, C1S, C2, C20orf96, C21orf58, C21orf91, C22orf23, C22orf39,
C22orf42, C22orf46P, C2CD2, C2CD2L, C2CD3, C2CD4A, C2CD4B, C2CD4C, C2CD5, C2orf15, C2orf42, C2orf69, C2orf76, C2orf78, C2orf81, C2orf92, C3, C3orf38, C3orf52, C3orf70, C3orf80, C4BPB, C4orf33, C4orf36, C4orf46,
C4orf50, C5AR1, C5orf15, C5orf22, C5orf24, C5orf34, C5orf46, C5orf47, C5orf52, C5orf63, C6, C6orf120, C6orf136, C6orf141, C6orf52, C6orf58, C6orf62, C7, C7orf25, C7orf57, C8G, C8orf33, C8orf48, C8orf58, C8orf76,
C9, C9orf40, C9orf43, C9orf57, C9orf78, C9orf85, CA10, CA12, CA13, CA14, CA2, CA4, CA8, CA9, CAB39, CABCOCO1, CABIN1, CABLES1, CABLES2, CABP1, CABYR, CACHD1, CACNA1A, CACNA1D, CACNA1E,
CACNA1G, CACNA1H, CACNA1I, CACNA1S, CACNA2D1, CACNA2D4, CACNB1, CACNB2, CACNB3, CACNB4, CACNG1, CACNG2, CACNG5, CACNG7, CACNG8, CACTIN, CACUL1, CACYBP, CAD, CADM1, CADM2, CADM3, CADM4, CADPS, CADPS2,
CAGE1, CALB1, CALB2, CALCA, CALCOCO2, CALCR, CALD1, CALHM1, CALHM2, CALHM3, CALHM6, CALM1, CALM2, CALM3, CALML4, CALN1, CALR, CALR3, CALU, CALY, CAMK1D, CAMK2A, CAMK2D, CAMK2G, CAMK2N1,
CAMK2N2, CAMK4, CAMKMT, CAMLG, CAMSAP1, CAMSAP2, CAMSAP3, CAMTA1, CAMTA2, CAND1, CANT1, CANX, CAP1, CAP2, CAPN1, CAPN10, CAPN12, CAPN14, CAPN15, CAPN2, CAPN3, CAPN5, CAPN8, CAPNS1, CAPRIN1,
CAPRIN2, CAPS, CAPS2, CAPSL, CAPZA1, CAPZA2, CAPZB, CARD10, CARD14, CARD19, CARD8, CARD9, CARF, CARINH, CARM1, CARMIL1, CARMIL2, CARNMT1, CARNS1, CARS1, CARS2, CARTPT, CASC3, CASD1, CASK,
CASKIN2, CASP1, CASP14, CASP2, CASP4, CASP7, CASP8, CASP9, CASQ1, CASR, CAST, CASTOR3P, CASZ1, CAT, CATIP, CATSPER1, CATSPERB, CATSPERD, CATSPERE, CATSPERG, CATSPERT, CATSPERZ, CAV1, CAV2, CAVIN1,
CBARP, CBFA2T2, CBFA2T3, CBFB, CBL, CBLB, CBLL1, CBLN2, CBLN3, CBX1, CBX2, CBX3, CBX4, CBX5, CBX6, CBX7, CBX8, CBY1, CC2D1A, CC2D1B, CC2D2A, CC2D2B, CCAR1, CCAR2, CCDC102A,
CCDC102B, CCDC106, CCDC107, CCDC12, CCDC121, CCDC122, CCDC124, CCDC125, CCDC126, CCDC127, CCDC13, CCDC134, CCDC136, CCDC137, CCDC138, CCDC14, CCDC141, CCDC142, CCDC146, CCDC148, CCDC149, CCDC15, CCDC150, CCDC152, CCDC157,
CCDC160, CCDC169, CCDC170, CCDC175, CCDC178, CCDC18, CCDC180, CCDC181, CCDC183, CCDC184, CCDC186, CCDC191, CCDC192, CCDC194, CCDC198, CCDC200, CCDC24, CCDC25, CCDC28A, CCDC28A-AS1, CCDC3, CCDC30, CCDC32, CCDC33, CCDC34,
CCDC38, CCDC39, CCDC40, CCDC42, CCDC47, CCDC51, CCDC57, CCDC59, CCDC6, CCDC60, CCDC61, CCDC63, CCDC69, CCDC7, CCDC71, CCDC71L, CCDC73, CCDC74A, CCDC74B, CCDC77, CCDC8, CCDC81, CCDC82, CCDC83, CCDC85A,
CCDC85B, CCDC85C, CCDC86, CCDC87, CCDC88A, CCDC88B, CCDC88C, CCDC90B, CCDC91, CCDC92, CCDC93, CCDC97, CCDC9B, CCER1, CCHCR1, CCK, CCKAR, CCKBR, CCL15, CCL15-CCL14, CCL17, CCL18, CCL22, CCL23, CCL25,
CCL28, CCL3, CCL3L1, CCL4, CCL5, CCM2, CCN3, CCN5, CCN6, CCNA1, CCNA2, CCNB1, CCNB1IP1, CCNB2, CCNC, CCND1, CCND2, CCND3, CCNDBP1, CCNE1, CCNE2, CCNF, CCNG1, CCNG2, CCNH,
CCNI, CCNI2, CCNJ, CCNJL, CCNK, CCNL1, CCNL2, CCNO, CCNP, CCNT1, CCNY, CCP110, CCPG1, CCR3, CCR4, CCR7, CCS, CCSAP, CCT2, CCT3, CCT4, CCT5, CCT6A, CCT6B, CCT7,
CCT8, CD109, CD151, CD160, CD163L1, CD164, CD180, CD1E, CD22, CD226, CD24, CD244, CD247, CD274, CD276, CD28, CD2AP, CD2BP2, CD300A, CD300LD, CD300LG, CD34, CD37, CD38, CD3G,
CD44, CD46, CD47, CD48, CD55, CD58, CD59, CD63, CD68, CD72, CD79A, CD80, CD81, CD82, CD83, CD84, CD8A, CD99, CDADC1, CDC123, CDC14A, CDC14B, CDC16, CDC20, CDC20B,
CDC25A, CDC25B, CDC25C, CDC26, CDC27, CDC34, CDC37, CDC40, CDC42BPA, CDC42BPB, CDC42BPG, CDC42EP3, CDC42SE1, CDC42SE2, CDC45, CDC50A, CDC6, CDC73, CDCA2, CDCA3, CDCA4, CDCA5, CDCA7, CDCA7L, CDCA8,
CDCP1, CDH1, CDH10, CDH11, CDH12, CDH13, CDH17, CDH18, CDH22, CDH23, CDH24, CDH26, CDH3, CDH4, CDH5, CDH6, CDH7, CDH8, CDHR1, CDHR2, CDHR3, CDIN1, CDIP1, CDK1, CDK10,
CDK11A, CDK11B, CDK12, CDK13, CDK14, CDK15, CDK16, CDK17, CDK18, CDK2, CDK20, CDK2AP1, CDK2AP2, CDK3, CDK4, CDK5, CDK5R1, CDK5R2, CDK5RAP1, CDK5RAP2, CDK5RAP3, CDK6, CDK7, CDK8, CDK9,
CDKAL1, CDKL1, CDKL3, CDKL5, CDKN1A, CDKN1C, CDKN2A, CDKN2AIP, CDKN2C, CDKN2D, CDKN3, CDNF, CDO1, CDR2, CDS1, CDS2, CDT1, CDYL, CDYL2, CEACAM1, CEACAM20, CEACAM21, CEACAM6, CEACAM7, CEACAM8,
CEBPA, CEBPB, CEBPG, CEBPZ, CEBPZOS, CECR2, CELF1, CELF2, CELF3, CELF4, CELF6, CELSR1, CELSR3, CEMIP2, CENATAC, CENPA, CENPBD1P, CENPC, CENPE, CENPF, CENPH, CENPK, CENPL, CENPM, CENPN,
CENPO, CENPP, CENPQ, CENPS, CENPS-CORT, CENPT, CENPU, CENPX, CEP104, CEP112, CEP120, CEP126, CEP128, CEP131, CEP135, CEP152, CEP162, CEP164, CEP170, CEP19, CEP192, CEP250, CEP290, CEP295, CEP295NL,
CEP350, CEP41, CEP43, CEP44, CEP55, CEP57L1, CEP68, CEP70, CEP72, CEP76, CEP78, CEP83, CEP85, CEP85L, CEP89, CEP95, CEPT1, CERCAM, CERKL, CERS1, CERS2, CERS4, CERS5, CERS6, CERT1,
CES1, CES2, CES3, CES4A, CETN1, CETN2, CETN3, CFAP107, CFAP119, CFAP126, CFAP141, CFAP144, CFAP157, CFAP161, CFAP184, CFAP20, CFAP206, CFAP20DC, CFAP210, CFAP221, CFAP251, CFAP263, CFAP276, CFAP298, CFAP298-TCP10L,
CFAP299, CFAP300, CFAP36, CFAP410, CFAP418, CFAP43, CFAP45, CFAP46, CFAP47, CFAP52, CFAP53, CFAP54, CFAP57, CFAP58, CFAP61, CFAP65, CFAP68, CFAP69, CFAP70, CFAP73, CFAP74, CFAP77, CFAP90, CFAP91, CFAP92,
CFAP95, CFAP96, CFAP97, CFAP97D1, CFAP97D2, CFAP99, CFB, CFDP1, CFL1, CFL2, CFLAR, CFTR, CGB2, CGB7, CGGBP1, CGN, CGNL1, CGREF1, CGRRF1, CH25H, CHAC1, CHAF1A, CHAT, CHCHD1, CHCHD10,
CHCHD2, CHCHD3, CHCHD4, CHCHD5, CHCHD6, CHCHD7, CHCT1, CHD1L, CHD2, CHD3, CHD4, CHD5, CHD6, CHD7, CHD8, CHD9, CHDH, CHEK1, CHEK2, CHERP, CHFR, CHGB, CHIC2, CHID1, CHIT1,
CHKA, CHL1, CHLSN, CHML, CHMP1A, CHMP1B, CHMP2B, CHMP4A, CHMP4B, CHMP4C, CHMP5, CHMP6, CHN1, CHN2, CHODL, CHORDC1, CHP1, CHP2, CHPF, CHPF2, CHPT1, CHRAC1, CHRD, CHRDL1, CHRDL2,
CHRM3, CHRM4, CHRNA1, CHRNA2, CHRNA3, CHRNA7, CHRNA9, CHRNB1, CHRNB4, CHRNE, CHST10, CHST11, CHST12, CHST14, CHST15, CHST2, CHST3, CHST6, CHST8, CHST9, CHSY1, CHSY3, CHTF18, CHTF8, CHTOP,
CHUK, CHURC1, CHURC1-FNTB, CIAO1, CIAO2A, CIAO2B, CIAPIN1, CIART, CIB1, CIB2, CIB4, CIBAR1, CIBAR2, CIC, CIDEA, CIITA, CILK1, CILP2, CIMAP1C, CIMAP2, CIMAP3, CIMIP1, CIMIP2B, CIMIP2C, CIMIP5,
CIMIP6, CINP, CIP2A, CIPC, CIRBP, CIRSR, CISD1, CISD2, CISD3, CIT, CITED1, CITED2, CIZ1, CKAP2, CKAP2L, CKAP4, CKAP5, CKB, CKLF, CKLF-CMTM1, CKMT2, CKS1B, CKS2, CLASP1, CLASP2,
CLASRP, CLBA1, CLC, CLCC1, CLCF1, CLCN2, CLCN3, CLCN4, CLCN5, CLCN6, CLCN7, CLDN1, CLDN11, CLDN12, CLDN14, CLDN15, CLDN16, CLDN18, CLDN23, CLDN3, CLDN5, CLDN7, CLDN9, CLDND1, CLDND2,
CLEC16A, CLEC18B, CLEC2B, CLEC2D, CLEC2L, CLEC3A, CLEC5A, CLEC7A, CLEC9A, CLECL1, CLHC1, CLIC1, CLIC5, CLIC6, CLINT1, CLIP1, CLIP2, CLIP3, CLIP4, CLK1, CLK2, CLK3, CLK4, CLMN, CLMP,
CLN3, CLN5, CLN6, CLN8, CLNS1A, CLOCK, CLPB, CLPP, CLPS, CLPSL1, CLPSL2, CLPTM1L, CLPX, CLRN1, CLSTN1, CLSTN2, CLSTN3, CLTA, CLTB, CLTC, CLTCL1, CLU, CLUH, CLUL1, CLVS1,
CLVS2, CLYBL, CMAS, CMBL, CMC2, CMIP, CMKLR1, CMPK2, CMSS1, CMTM2, CMTM3, CMTM4, CMTR1, CMTR2, CMYA5, CNBD2, CNBP, CNDP2, CNEP1R1, CNGA1, CNGA4, CNGB1, CNIH1, CNIH2, CNIH3,
CNIH4, CNKSR2, CNN2, CNN3, CNNM1, CNNM2, CNNM3, CNNM4, CNOT1, CNOT10, CNOT11, CNOT12, CNOT2, CNOT3, CNOT4, CNOT6, CNOT7, CNOT8, CNP, CNPPD1, CNPY2, CNPY4, CNR1, CNRIP1, CNST,
CNTD1, CNTFR, CNTLN, CNTN1, CNTN2, CNTN5, CNTNAP2, CNTNAP4, CNTRL, CNTROB, COA1, COA3, COA4, COA6, COA8, COASY, COBL, COBLL1, COCH, COG1, COG2, COG4, COG5, COG7, COG8,
COIL, COL11A2, COL12A1, COL13A1, COL14A1, COL15A1, COL16A1, COL17A1, COL18A1, COL19A1, COL1A1, COL1A2, COL21A1, COL22A1, COL25A1, COL26A1, COL27A1, COL28A1, COL2A1, COL4A3, COL4A4, COL5A1, COL5A3, COL6A1, COL6A2,
COL7A1, COL8A1, COL8A2, COL9A1, COL9A2, COLEC12, COLGALT1, COLGALT2, COLQ, COMMD1, COMMD10, COMMD2, COMMD3, COMMD4, COMMD6, COMMD8, COMMD9, COMT, COMTD1, COP1, COPA, COPB1, COPB2, COPE, COPG1,
COPG2, COPS2, COPS3, COPS4, COPS5, COPS7B, COPS8, COPZ1, COPZ2, COQ10A, COQ2, COQ3, COQ4, COQ5, COQ6, COQ7, COQ8A, COQ8B, COQ9, CORIN, CORO1A, CORO1B, CORO1C, CORO2B, CORO6,
CORO7, CORO7-PAM16, COTL1, COX10, COX11, COX15, COX16, COX17, COX19, COX20, COX4I1, COX5A, COX5B, COX6B1, COX6B2, COX6C, COX7A2, COX7A2L, COX7C, COX8A, COX8C, COXFA4, COXFA4L2, COXFA4L3, CP,
CPA5, CPA6, CPAP, CPB1, CPD, CPE, CPEB1, CPEB2, CPEB3, CPED1, CPLANE1, CPLANE2, CPLX1, CPLX2, CPM, CPN1, CPN2, CPNE1, CPNE2, CPNE4, CPNE7, CPNE8, CPPED1, CPQ, CPSF1,
CPSF2, CPSF3, CPSF4, CPSF6, CPSF7, CPT1A, CPT1B, CPT1C, CPTP, CPVL, CPZ, CR1L, CR2, CRABP2, CRACD, CRACDL, CRACR2A, CRADD, CRAMP1, CRAT, CRB1, CRB2, CRB3, CRBN, CRCT1,
CREB1, CREB3, CREB3L2, CREB3L3, CREB3L4, CREB5, CREBBP, CREBL2, CREBRF, CREBZF, CRELD2, CREM, CRHR1, CRIM1, CRIP2, CRIPAK, CRIPT, CRIPTO, CRISP2, CRISPLD1, CRISPLD2, CRK, CRKL, CRLF1, CRLF2,
CRLF3, CRLS1, CRMP1, CRNKL1, CROCC, CROT, CRPPA, CRTAC1, CRTC1, CRTC2, CRTC3, CRY1, CRY2, CRYBA1, CRYBA2, CRYBG1, CRYBG3, CRYGB, CRYM, CRYZ, CRYZL1, CS, CSAD, CSDE1, CSE1L,
CSF1, CSF1R, CSF2RA, CSF2RB, CSGALNACT1, CSGALNACT2, CSH2, CSHL1, CSK, CSKMT, CSMD1, CSMD2, CSNK1A1, CSNK1D, CSNK1E, CSNK1G1, CSNK1G2, CSNK1G3, CSNK2A1, CSNK2A2, CSNK2B, CSPP1, CSRNP1, CSRNP2, CSRP1,
CSRP2, CSTB, CSTF1, CSTF2, CSTF2T, CSTPP1, CT62, CTAGE1, CTBP1, CTBP2, CTC1, CTCF, CTDNEP1, CTDP1, CTDSP1, CTDSP2, CTDSPL, CTDSPL2, CTF1, CTH, CTNNA1, CTNNA2, CTNNAL1, CTNNB1, CTNND1,
CTNND2, CTNS, CTPS1, CTR9, CTSA, CTSB, CTSC, CTSE, CTSF, CTSH, CTSK, CTSL, CTSS, CTSZ, CTTN, CTTNBP2, CTTNBP2NL, CTU1, CTU2, CTXN1, CTXN2, CTXN3, CTXND1, CTXND2, CUEDC1,
CUEDC2, CUL1, CUL2, CUL3, CUL4A, CUL5, CUL7, CUL9, CUTA, CUTC, CUX1, CWC15, CWC25, CWC27, CWF19L1, CX3CR1, CXADR, CXCL1, CXCL11, CXCL12, CXCL14, CXCL16, CXCL6, CXCR3, CXCR4,
CXCR6, CXorf65, CXXC1, CXXC4, CXXC5, CYB561, CYB561A3, CYB561D1, CYB5A, CYB5B, CYB5D1, CYB5D2, CYB5R2, CYB5R3, CYB5R4, CYB5R5, CYBA, CYBC1, CYC1, CYCS, CYFIP1, CYFIP2, CYP11B1, CYP19A1, CYP1B1,
CYP21A2, CYP24A1, CYP26A1, CYP26B1, CYP26C1, CYP27B1, CYP2A7, CYP2C18, CYP2D6, CYP2D7, CYP2E1, CYP2F1, CYP2R1, CYP2S1, CYP2U1, CYP2W1, CYP39A1, CYP3A4, CYP3A43, CYP3A5, CYP46A1, CYP4A11, CYP4F2, CYP4V2, CYP4X1,
CYP51A1, CYREN, CYRIB, CYSLTR2, CYSTM1, CYTH1, CYTH2, CYTH3, CYTH4, CZIB, DAAM1, DAAM2, DAB1, DAB2, DAB2IP, DACH2, DACT1, DAD1, DAG1, DAGLA, DAGLB, DALRD3, DAO, DAP3, DAPK1,
DAPK2, DAPK3, DAPL1, DARS1, DARS2, DAW1, DAXX, DAZAP1, DAZL, DBF4, DBI, DBN1, DBNDD1, DBNDD2, DBNL, DBR1, DBT, DBX1, DBX2, DCAF1, DCAF10, DCAF12, DCAF12L2, DCAF13, DCAF15,
DCAF16, DCAF17, DCAF4, DCAF5, DCAF6, DCAF7, DCAF8, DCAKD, DCBLD1, DCD, DCDC2, DCDC2B, DCDC2C, DCLK1, DCLK2, DCLK3, DCLRE1A, DCLRE1B, DCLRE1C, DCP1A, DCP1B, DCP2, DCPH1, DCST2, DCSTAMP,
DCTN1, DCTN2, DCTN3, DCTN4, DCTN5, DCTPP1, DCUN1D1, DCUN1D2, DCUN1D3, DCUN1D4, DCUN1D5, DCXR, DDA1, DDAH1, DDAH2, DDB1, DDB2, DDC, DDHD1, DDHD2, DDI2, DDIAS, DDIT4, DDN, DDOST,
DDR1, DDR2, DDRGK1, DDX1, DDX11, DDX18, DDX19A, DDX19B, DDX21, DDX23, DDX24, DDX28, DDX31, DDX39A, DDX39B, DDX3X, DDX3Y, DDX4, DDX41, DDX42, DDX46, DDX47, DDX49, DDX5, DDX50,
DDX51, DDX52, DDX53, DDX54, DDX55, DDX56, DDX59, DDX6, DDX60L, DEAF1, DECR1, DEDD, DEF6, DEF8, DEFA5, DEFA6, DEFB121, DEFB129, DEFB131B, DEGS1, DEGS2, DEK, DELE1, DEMA1, DENND10,
DENND1A, DENND1B, DENND1C, DENND2A, DENND2B, DENND2C, DENND2D, DENND3, DENND4A, DENND4B, DENND5A, DENND5B, DENND6A, DENR, DEPDC1B, DEPDC4, DEPDC5, DEPDC7, DEPTOR, DERL1, DERL2, DERL3, DERPC, DESI1, DESI2,
DET1, DEUP1, DFFA, DFFB, DGAT2, DGCR2, DGCR6L, DGCR8, DGKA, DGKB, DGKD, DGKE, DGKG, DGKK, DGLUCY, DGUOK, DHCR7, DHDDS, DHFR, DHFR2, DHPS, DHRS1, DHRS11, DHRS13, DHRS2,
DHRS3, DHRS4L2, DHRS7, DHRS7B, DHRS9, DHTKD1, DHX15, DHX29, DHX30, DHX32, DHX33, DHX35, DHX36, DHX38, DHX40, DHX57, DHX8, DHX9, DIABLO, DIAPH1, DIAPH3, DICER1, DIDO1, DIO2, DIO3,
DIP2A, DIP2B, DIP2C, DIP2C-AS1, DIPK1B, DIPK2A, DIRAS2, DIS3, DIS3L, DISC1, DISP1, DISP2, DISP3, DIXDC1, DKFZp313A047, DKK1, DLAT, DLC1, DLD, DLEC1, DLEU7, DLG1, DLG2, DLG3, DLG4,
DLG5, DLGAP1, DLGAP2, DLGAP4, DLGAP5, DLK1, DLK2, DLL1, DLL3, DLL4, DLST, DLX1, DLX2, DLX4, DLX5, DLX6, DMAC2, DMAC2L, DMAP1, DMC1, DMD, DMGDH, DMKN, DMRTA2, DMTF1,
DMTN, DMWD, DMXL1, DMXL2, DNA2, DNAAF1, DNAAF10, DNAAF11, DNAAF19, DNAAF2, DNAAF3, DNAAF4, DNAAF5, DNAAF6, DNAH1, DNAH10, DNAH11, DNAH12, DNAH14, DNAH17, DNAH2, DNAH5, DNAH6, DNAH7, DNAH8,
DNAH9, DNAI1, DNAI3, DNAI4, DNAI7, DNAJA1, DNAJA2, DNAJA3, DNAJA4, DNAJB1, DNAJB11, DNAJB12, DNAJB13, DNAJB14, DNAJB2, DNAJB4, DNAJB5, DNAJB6, DNAJB8, DNAJB9, DNAJC1, DNAJC10, DNAJC11, DNAJC12, DNAJC14,
DNAJC16, DNAJC17, DNAJC18, DNAJC19, DNAJC2, DNAJC21, DNAJC22, DNAJC24, DNAJC25, DNAJC25-GNG10, DNAJC27, DNAJC28, DNAJC3, DNAJC5, DNAJC5B, DNAJC5G, DNAJC7, DNAL1, DNAL4, DNALI1, DNASE1L1, DND1, DNER, DNLZ, DNM1,
DNM1L, DNM2, DNM3, DNMBP, DNMT1, DNMT3A, DNPEP, DNPH1, DNTT, DNTTIP1, DNTTIP2, DOC2A, DOC2B, DOCK1, DOCK10, DOCK2, DOCK3, DOCK4, DOCK5, DOCK6, DOCK7, DOCK8, DOCK9, DOHH, DOK1,
DOK3, DOK4, DOK7, DOLK, DOLPP1, DONSON, DOP1A, DOP1B, DOT1L, DPAGT1, DPCD, DPEP1, DPEP2, DPF1, DPF2, DPF3, DPH1, DPH2, DPH3, DPH6, DPH7, DPM1, DPM3, DPP3, DPP4,
DPP6, DPP7, DPP8, DPP9, DPPA2, DPPA5, DPY19L1, DPY19L2, DPY19L3, DPY19L4, DPY30, DPYD, DPYS, DPYSL2, DPYSL3, DPYSL4, DPYSL5, DQX1, DR1, DRAM1, DRAM2, DRAXIN, DRC1, DRC10, DRC12,
DRC2, DRC3, DRC4, DRC5, DRC7, DRC8, DRC9, DRD2, DRG1, DRG2, DRGX, DROSHA, DSC2, DSCAM, DSCAML1, DSCC1, DSCR4, DSCR8, DSE, DSG1, DSG3, DSN1, DSP, DST, DSTN,
DSTYK, DTD1, DTD2, DTHD1, DTL, DTNA, DTNB, DTNBP1, DTWD1, DTWD2, DTX1, DTX2, DTX3, DTX3L, DTX4, DTYMK, DUOX1, DUOXA1, DUS1L, DUS2, DUS3L, DUS4L, DUSP1, DUSP10, DUSP11,
DUSP12, DUSP14, DUSP15, DUSP16, DUSP18, DUSP2, DUSP22, DUSP23, DUSP3, DUSP4, DUSP6, DUSP7, DUSP8, DUSP9, DUT, DVL1, DVL2, DVL3, DXO, DYDC1, DYDC2, DYNC1H1, DYNC1I1, DYNC1I2, DYNC1LI1,
DYNC1LI2, DYNC2H1, DYNC2I1, DYNC2I2, DYNC2LI1, DYNLL1, DYNLRB1, DYNLRB2, DYNLT2, DYNLT2B, DYNLT4, DYRK1A, DYRK1B, DYRK2, DYRK3, DYRK4, DYSF, DZANK1, DZIP1, DZIP3, E2F3, E2F4, E2F5, E2F6, E2F7,
E2F8, E4F1, EAF1, EAPP, EARS2, EBAG9, EBF1, EBF2, EBF3, EBF4, EBI3, EBNA1BP2, ECD, ECE1, ECE2, ECEL1, ECH1, ECHDC2, ECHDC3, ECI1, ECI2, ECM1, ECPAS, ECT2, ECT2L,
EDARADD, EDC3, EDC4, EDDM13, EDDM3A, EDEM3, EDF1, EDIL3, EDN1, EDRF1, EEA1, EEF1A1, EEF1A2, EEF1AKMT1, EEF1AKMT2, EEF1AKMT3, EEF1AKMT4, EEF1AKMT4-ECE2, EEF1B2, EEF1D, EEF1E1, EEF1E1-BLOC1S5, EEF1G, EEF2, EEF2K
